# RNA binding

Organism: Candidozyma auris
Source: Gene Ontology annotations
Aspect: molecular function
Evidence codes: IEA electronic annotation

Binding to an RNA molecule or a portion thereof.

Genes annotated directly: enables, IEA (204):
B9J08_000774, CJI97_001363, CJI97_002430, CJI97_001133, B9J08_002675, B9J08_004744, B9J08_000109, B9J08_001779, B9J08_001077, B9J08_004736, B9J08_005142, B9J08_004990, B9J08_001243, CJI97_001703, B9J08_001087, CJI97_005592, B9J08_003432, B9J08_004388, CJI97_003823, B9J08_004620, B9J08_005151, CJI97_000110, CJI97_003207, CJI97_003285, CJI97_000821,
B9J08_002253, CJI97_003735, CJI97_001165, B9J08_001166, CJI97_004362, CJI97_002348, CJI97_000771, B9J08_003382, B9J08_002062, B9J08_001922, B9J08_002393, CJI97_000312, CJI97_003167, B9J08_003094, CJI97_001546, B9J08_002294, B9J08_004907, B9J08_001803, B9J08_001708, B9J08_001497, B9J08_004495, B9J08_002854, B9J08_004716, CJI97_005144, B9J08_004356,
B9J08_000699, CJI97_005073, B9J08_004851, B9J08_000312, CJI97_002159, CJI97_002637, B9J08_002094, B9J08_000908, B9J08_001453, B9J08_005481, B9J08_003503, B9J08_000101, CJI97_000196, B9J08_004756, B9J08_003600, CJI97_003348, B9J08_004814, B9J08_005521, B9J08_001380, B9J08_003210, CJI97_004106, B9J08_000870, CJI97_001861, CJI97_003226, CJI97_001149,
CJI97_000539, B9J08_000081, CJI97_003655, B9J08_003582, B9J08_004001, B9J08_000428, B9J08_001328, CJI97_004638, CJI97_002458, B9J08_002410, CJI97_004017, CJI97_003559, B9J08_004124, B9J08_004796, B9J08_001686, CJI97_001744, CJI97_005445, CJI97_004502, B9J08_004621, B9J08_000537, CJI97_002659, CJI97_004541, B9J08_000327, B9J08_000590, B9J08_003755,
B9J08_004627, CJI97_000775, B9J08_005362, B9J08_001336, B9J08_005550, B9J08_000819, CJI97_004419, B9J08_004006, B9J08_000194, CJI97_003985, B9J08_003273, CJI97_004187, CJI97_004763, CJI97_003899, B9J08_005436, B9J08_000203, CJI97_001519, CJI97_001067, CJI97_002583, B9J08_000226, B9J08_002943, B9J08_003803, CJI97_000837, CJI97_001246, B9J08_002474,
CJI97_004957, B9J08_004689, CJI97_005602, CJI97_003016, CJI97_004651, CJI97_000926, B9J08_000105, B9J08_001146, B9J08_004740, B9J08_003915, B9J08_001766, B9J08_003055, CJI97_000206, B9J08_002649, RPB2, CJI97_002753, B9J08_004067, CJI97_002464, B9J08_003826, CJI97_002017, B9J08_004432, CJI97_000279, B9J08_004164, CJI97_002136, CJI97_004451,
B9J08_001176, CJI97_003875, B9J08_000898, B9J08_004438, CJI97_005066, CJI97_003633, CJI97_001430, CJI97_004601, CJI97_000916, B9J08_005365, CJI97_002235, CJI97_002191, B9J08_004983, B9J08_003294, CJI97_001488, B9J08_002236, B9J08_003560, B9J08_001439, B9J08_003562, CJI97_005272, CJI97_005470, CJI97_004331, CJI97_001881, B9J08_001471, CJI97_001224,
B9J08_000442, CJI97_002910, CJI97_000106, B9J08_002605, B9J08_003660, CJI97_004825, B9J08_004268, B9J08_002338, B9J08_001974, B9J08_004849, B9J08_002044, B9J08_003485, B9J08_003795, CJI97_001547, B9J08_004676, B9J08_003953, CJI97_001128, B9J08_004351, B9J08_001358, CJI97_002532, B9J08_000107, CJI97_000700, B9J08_001871, CJI97_002370, CJI97_005448,
CJI97_004414, B9J08_003053, B9J08_004300, B9J08_001919

Further genes annotated to more specific terms (58):
B9J08_000257, B9J08_000356, B9J08_000554, B9J08_000570, B9J08_000698, B9J08_000719, B9J08_000838, B9J08_000975, B9J08_001026, B9J08_001071, B9J08_001105, B9J08_001377, B9J08_001607, B9J08_001624, B9J08_001671, B9J08_001674, B9J08_002081, B9J08_002318, B9J08_002367, B9J08_002424, B9J08_002609, B9J08_002644, B9J08_002651, B9J08_002746, B9J08_002908,
B9J08_003182, B9J08_003264, B9J08_003330, B9J08_003331, B9J08_003467, B9J08_003494, B9J08_003927, B9J08_004014, B9J08_004069, B9J08_004077, B9J08_004801, B9J08_004807, B9J08_004991, B9J08_005312, B9J08_005427, B9J08_005449, B9J08_005486, CJI97_000302, CJI97_000351, CJI97_000699, CJI97_000856, CJI97_000994, CJI97_001162, CJI97_001535, CJI97_001737,
CJI97_001912, CJI97_002423, CJI97_003111, CJI97_003405, CJI97_003406, CJI97_005183, CJI97_005396, CJI97_005441

Identifier: GO:0003723
Parent terms: is a nucleic acid binding
Child terms with annotated genes: tRNA binding (12); RNA cap binding (3); double-stranded RNA binding (6); single-stranded RNA binding (11); mRNA binding (7); 7S RNA binding (7); snRNA binding (7); rRNA binding (18); snoRNA binding (6); ribonuclease P RNA binding (2); pre-mRNA binding (2); telomerase RNA binding (1); lncRNA binding (1)
